GO term: adipokinetic hormone binding
Species: Homo sapiens
Database: Gene Ontology annotations
Description: Binding to an adipokinetic hormone. Adipokinetic hormones (AKHs) are peptide hormones that are involved in the mobilization of sugar and lipids from the insect fat body during energy-requiring activities such as flight and locomotion. They also contribute to hemolymph sugar homeostasis.
Identifier: GO:0097004
Synonyms: AKH binding
Parent terms: is a peptide hormone binding
Aspect: molecular function
Evidence codes: IDA direct assay

Genes annotated directly (2):
- CMKLR2 (chemerin chemokine-like receptor 2): enables, IDA PMID:27716822
- CMKLR1 (chemerin chemokine-like receptor 1): enables, IDA PMID:27716822
